# ZNF593

Organism: Homo sapiens
Source: Enrichr library Enrichr Submissions TF-Gene Coocurrence
Set type: genes that most often occur with a transcription factor in gene lists submitted by users
Resource: http://amp.pharm.mssm.edu/Enrichr

Genes (299):
ACTB, ACTG1, ADM, ADRM1, AIMP2, ALDOA, ANXA2, AP2S1, APRT, ATAD3A, ATOX1, ATP5F1D, ATP5MC1, ATP6V0B, AURKAIP1, AURKB, BHLHE40, BOP1, BRIX1, BYSL, C12orf57, C19orf53, C1QBP, CCDC86, CCN1,
CCND1, CCT2, CCT7, CDC20, CDKN1A, CEBPB, CHCHD2, CKS1B, CKS2, CSTB, CTPS1, CYC1, DCTPP1, DDIT4, DDOST, DDR2, DDX21, DDX39A, DDX56, DKC1, DNPEP, DUSP5, DUSP6, EBNA1BP2, EDF1,
EEF1B2, EEF1D, EFHD2, EGR1, EIF3B, EIF3I, EIF4EBP1, EIF5A, EIF6, EMG1, ENO1, EPRS1, EXOSC4, EXOSC5, FABP5, FARSA, FASN, FAU, FBL, FEN1, FOS, FOSL1, FTH1, GADD45A, GADD45B,
GADD45GIP1, GAPDH, GAR1, GDF15, GNL3, GPATCH4, GPI, GPX1, GPX4, GRPEL1, GRWD1, GSTP1, GTPBP4, H1-2, H2AX, H2AZ1, HMGA1, HMOX1, HNRNPAB, HOOK2, HSP90AB1, HSPA8, HSPB1, HSPD1, HSPE1,
HSPH1, ID1, ID3, IER2, IER3, IFITM3, IFRD2, IMP3, IMP4, ISG15, ITM2C, JPT1, JUN, JUNB, JUND, LDHA, LGALS1, LMNA, LRIG1, LSM10, LSM7, LYAR, MANF, MARCKSL1, MCM2,
MCM7, METTL1, MICOS13, MIF, MLF2, MRPL12, MRPL14, MRPL17, MRPL20, MRPL23, MRPL4, MRPL41, MRPL52, MRPL54, MRPS12, MRPS15, MRPS34, MRPS7, MRTO4, MT1X, MT2A, MTHFD2, MYC, NAA10, NCOA3,
NDUFB10, NDUFB7, NDUFS6, NDUFS8, NHP2, NIFK, NIP7, NME1, NOLC1, NOP10, NOP16, NOP2, NOP53, NOP56, NOP58, NOSIP, NPM1, NPM3, NUCLEOLIN, NUDC, NXT1, ODC1, PA2G4, PAK1IP1, PARK7,
PES1, PFDN2, PFN1, PHB1, PHB2, PHGDH, PHLDA1, PHLDA2, PKM, PNO1, PNP, POLR1B, POLR1C, POLR1G, POLR2I, POLR2L, POP7, PPIF, PPP1R14B, PPRC1, PRDX1, PRDX4, PRELID1, PRMT1, PRNP,
PSMA7, PSMB3, PSMB6, PTRH2, PTTG1, PUF60, PUS1, PUS7, PXDN, RABAC1, RAN, RANBP1, ROMO1, RPF2, RPL10A, RPL11, RPL12, RPL13, RPL18, RPL18A, RPL27, RPL27A, RPL28, RPL29, RPL35,
RPL36, RPL8, RPLP0, RPLP1, RPLP2, RPS14, RPS15, RPS16, RPS18, RPS19, RPS19BP1, RPS2, RPS21, RPS26, RPS28, RPS3, RPS5, RPS8, RPS9, RRM2, RRP12, RRP9, RRS1, RSL1D1, RUVBL2,
S100A10, S100A11, S100A6, SCAND1, SDF2L1, SERTAD1, SF3B5, SFN, SGK1, SH3BGRL3, SHMT2, SLC1A5, SLC7A5, SLIRP, SMIM29, SNRPB, SNRPD1, SNRPD2, SNRPF, SQSTM1, SRM, SSR4, TFRC, TIMM10, TIMM13,
TIMP1, TNFRSF12A, TOMM40, TPI1, TRAF3, TSPO, TUBA1C, TUBA4A, TUBB4B, TUBB6, TXN, UBE2C, UBE2S, UCK2, UPP1, UQCRQ, UTP4, VIM, WDR43, WDR74, YARS1, YBX1, YRDC, ZNRD2
